Organism: Homo sapiens
Source: Enrichr library Jensen DISEASES
Set type: genes associated with a disease
Resource: http://diseases.jensenlab.org/

Genes (30):
- RGMB (repulsive guidance molecule BMP co-receptor b)
- FTL (ferritin light chain)
- HJV (hemojuvelin BMP co-receptor)
- TF (transferrin)
- UBE2D1 (ubiquitin conjugating enzyme E2 D1)
- NEO1 (neogenin 1)
- B2M (beta-2-microglobulin)
- CASR (calcium sensing receptor)
- TFR2 (transferrin receptor 2)
- PPP1R11 (protein phosphatase 1 regulatory inhibitor subunit 11)
- CYBRD1 (cytochrome b reductase 1)
- ACO1 (aconitase 1)
- ZKSCAN8 (zinc finger with KRAB and SCAN domains 8)
- GNPAT (glyceronephosphate O-acyltransferase)
- HEPH (hephaestin)
- SLC40A1 (solute carrier family 40 member 1)
- CDAN1 (codanin 1)
- CP (ceruloplasmin)
- HLA-A (major histocompatibility complex, class I, A)
- SLC39A14 (solute carrier family 39 member 14)
- SEC23B (SEC23 homolog B, COPII component)
- SLC11A2 (solute carrier family 11 member 2)
- HLA-F (major histocompatibility complex, class I, F)
- NDUFA6 (NADH:ubiquinone oxidoreductase subunit A6)
- TFRC (transferrin receptor)
- HFE (homeostatic iron regulator)
- TMPRSS6 (transmembrane serine protease 6)
- HBB (hemoglobin subunit beta)
- BMP6 (bone morphogenetic protein 6)
- HAMP (hepcidin antimicrobial peptide)

Gene set: Hemochromatosis
